Organism: Caenorhabditis elegans
Source: Gene Ontology annotations
Aspect: molecular function
Evidence codes: IBA biological aspect of ancestor; IEA electronic annotation

Genes annotated directly (1):
- Y39A1A.22 (Xenotropic and polytropic retrovirus receptor 1 homolog): enables, IBA

Genes annotated directly: enables, IEA (6):
pitr-1 pitr-2 pitr-3 pitr-4 pitr-5 pitr-6

Genes annotated directly: enables, IEA; IBA (4):
C14C10.1, C33F10.12, F01G4.6, T05F1.8

Further genes annotated to more specific terms (3):
- ZK563.2 (Sodium-dependent phosphate transport protein 2B)
- C42C1.19 (MFS domain-containing protein;Major facilitator superfamily (MFS) profile domain-containing protein)
- F47B8.10 (Major facilitator superfamily (MFS) profile domain-containing protein)

GO term: phosphate transmembrane transporter activity
Enables the transfer of phosphate ions from one side of a membrane to the other, up its concentration gradient. The transporter binds the solute and undergoes a series of conformational changes. Transport works equally well in either direction and is driven by a chemiosmotic source of energy. Secondary active transporters include symporters and antiporters.
Identifier: GO:0005315
Synonyms: inorganic phosphate transmembrane transporter activity
Parent terms: is a secondary active transmembrane transporter activity
Child terms with annotated genes: sodium:phosphate symporter activity (7); organophosphate:phosphate antiporter activity (2)
